GO term: stereocilium tip
Species: Danio rerio
Database: Gene Ontology annotations
Description: A distinct compartment at the tip of a stereocilium, distal to the site of attachment to the apical cell surface. It consists of a dense matrix bridging the barbed ends of the stereocilium actin filaments with the overlying plasma membrane, is dynamic compared to the shaft, and is required for stereocilium elongation.
Identifier: GO:0032426
Parent terms: is a cellular anatomical structure; part of stereocilium
Aspect: cellular component
Evidence codes: IBA biological aspect of ancestor

Genes annotated directly (1):
- pdzd7b (PDZ domain containing 7b): is active in, IBA
